Organism: Homo sapiens
Source: Enrichr library lncHUB lncRNA Co-Expression
Set type: genes whose expression correlates most with the named gene across public RNA-seq samples
Resource: https://amp.pharm.mssm.edu/lnchub/

Genes (100):
- ADCY9 (adenylate cyclase 9)
- AFAP1L2 (actin filament associated protein 1 like 2)
- AFF1 (ALF transcription elongation factor 1)
- AGER (advanced glycosylation end-product specific receptor)
- APLP2 (amyloid beta precursor like protein 2)
- ARMCX2 (armadillo repeat containing X-linked 2)
- ATP13A4 (ATPase 13A4)
- C16orf46 (chromosome 16 open reading frame 46)
- C16orf89 (chromosome 16 open reading frame 89)
- CAVIN2 (caveolae associated protein 2)
- CITED2 (Cbp/p300 interacting transactivator with ED-rich tail 2)
- CLIC2 (CLIC family member 2)
- CLN5 (CLN5 lysosomal BMP synthase)
- COL4A3 (collagen type IV alpha 3 chain)
- CPQ (carboxypeptidase Q)
- CPVL (carboxypeptidase vitellogenic like)
- CTSB (cathepsin B)
- CYRIA (CYFIP related Rac1 interactor A)
- DIO2 (iodothyronine deiodinase 2)
- DRC11 (dynein regulatory complex subunit 11)
- DUOX1 (dual oxidase 1)
- DUOXA1 (dual oxidase maturation factor 1)
- ENTREP1 (endosomal transmembrane epsin interactor 1)
- ESAM (endothelial cell adhesion molecule)
- ESYT3 (extended synaptotagmin 3)
- FOXE1 (forkhead box E1)
- FRMD3 (FERM domain containing 3)
- FRMD4B (FERM domain containing 4B)
- FSCN2 (fascin actin-bundling protein 2, retinal)
- GAL3ST3 (galactose-3-O-sulfotransferase 3)
- GINM1 (glycosylated integral membrane protein 1)
- GPX3 (glutathione peroxidase 3)
- HEG1 (heart development protein with EGF like domains 1)
- HHEX (hematopoietically expressed homeobox)
- HIRA (histone cell cycle regulator)
- INPP5J (inositol polyphosphate-5-phosphatase J)
- ITGA9 (integrin subunit alpha 9)
- IYD (iodotyrosine deiodinase)
- JCAD (junctional cadherin 5 associated)
- KCNAB1 (potassium voltage-gated channel subfamily A regulatory beta subunit 1)
- KCNJ15 (potassium inwardly rectifying channel subfamily J member 15)
- KCNJ16 (potassium inwardly rectifying channel subfamily J member 16)
- KHDRBS2 (KH RNA binding domain containing, signal transduction associated 2)
- LBH (LBH regulator of Wnt signaling pathway)
- LCN12 (lipocalin 12)
- LIPG (lipase G, endothelial type)
- LMO3 (LIM domain only 3)
- LPCAT2 (lysophosphatidylcholine acyltransferase 2)
- LRRC2 (leucine rich repeat containing 2)
- LRRK2 (leucine rich repeat kinase 2)
- MBIP (MAP3K12 binding inhibitory protein 1)
- MTCH1 (mitochondrial carrier 1)
- MUC15 (mucin 15, cell surface associated)
- MXRA7 (matrix remodeling associated 7)
- NKX2-1 (NK2 homeobox 1)
- NPC2 (NPC intracellular cholesterol transporter 2)
- NPNT (nephronectin)
- OTOS (otospiralin)
- PAX8 (paired box 8)
- PBX3 (PBX homeobox 3)
- PDE8B (phosphodiesterase 8B)
- PEBP4 (phosphatidylethanolamine binding protein 4)
- PEF1 (penta-EF-hand domain containing 1)
- PLPP3 (phospholipid phosphatase 3)
- PPP1R21 (protein phosphatase 1 regulatory subunit 21)
- PTPN21 (protein tyrosine phosphatase non-receptor type 21)
- RAPGEF3 (Rap guanine nucleotide exchange factor 3)
- RBMS2 (RNA binding motif single stranded interacting protein 2)
- RGL3 (ral guanine nucleotide dissociation stimulator like 3)
- RILPL2 (Rab interacting lysosomal protein like 2)
- RSPH6A (radial spoke head 6 homolog A)
- SFTA3 (surfactant associated 3)
- SFTPC (surfactant protein C)
- SHE (Src homology 2 domain containing E)
- SLC25A29 (solute carrier family 25 member 29)
- SLC26A4 (solute carrier family 26 member 4)
- SLC26A7 (solute carrier family 26 member 7)
- SLC4A5 (solute carrier family 4 member 5)
- SNX25 (sorting nexin 25)
- SNX5 (sorting nexin 5)
- SPRING1 (SREBF pathway regulator in golgi 1)
- ST6GAL2 (ST6 beta-galactoside alpha-2,6-sialyltransferase 2)
- STX12 (syntaxin 12)
- SYTL3 (synaptotagmin like 3)
- TCTN3 (tectonic family member 3)
- TG (thyroglobulin)
- TMED4 (transmembrane p24 trafficking protein 4)
- TMEM233 (transmembrane protein 233)
- TMEM243 (transmembrane protein 243)
- TMEM245 (transmembrane protein 245)
- TMEM50B (transmembrane protein 50B)
- TMT1A (thiol methyltransferase 1A)
- TPMT (thiopurine S-methyltransferase)
- TPO (thyroid peroxidase)
- TRMT9B (tRNA methyltransferase 9B (putative))
- TSHR (thyroid stimulating hormone receptor)
- VSTM4 (V-set and transmembrane domain containing 4)
- WWC2 (WW and C2 domain containing 2)
- ZBED2 (zinc finger BED-type containing 2)
- ZBTB4 (zinc finger and BTB domain containing 4)

Gene list: LINC01936
